microRNA set: chrX 67425032 67425265
Species: Sus scrofa
Database: miEAA, miRBase Cluster precursor

microRNAs (2):
ssc-mir-374b, ssc-mir-421
